# DNA helicase activity (GO:0003678)

Organism: Caenorhabditis elegans
Source: WormEnrichr library Coexpression Predicted GO Molecular Function 2018
Set type: genes predicted for the term from their co-expression with genes already linked to it

Genes (144):
aap-1 aka-1 ani-1 ani-2 apc-1 apc-17 athp-2 atl-1 atm-1 bmk-1 C17G10.1 C27D9.1 cas-2 cdk-11.1 cec-10 cep-1 chl-1 chs-1 cku-70 clk-2 cpb-3 cye-1 dcr-1 dhc-1 dna-2
dog-1 drh-3 drp-1 drsh-1 egg-4 egl-45 ego-1 elpc-1 eri-1 exo-1 exo-3 F52C6.3 F55A11.4 F56D2.2 fan-1 fbf-1 fcd-2 gcn-2 gla-3 gld-3 glh-2 glh-3 glp-1 gly-14 him-1
him-6 hira-1 hop-1 hpr-17 icp-1 ima-1 ima-2 imb-3 ipla-3 K12D12.5 kca-1 klp-19 let-716 lex-1 mcm-10 mes-4 met-2 mog-7 mre-11 mrp-7 msh-2 msh-5 msh-6 mtr-4 mut-7
natc-1 nfi-1 nfx-1 nmy-2 npp-10 npp-14 npp-9 ocrl-1 orc-1 par-4 parg-1 parn-1 parp-1 pash-1 pgap-1 plk-1 pms-2 pold-1 pole-1 polh-1 polq-1 prde-1 prg-1 prp-8 psme-4
puf-8 rad-50 rcor-1 rga-3 rme-2 rnp-8 rpb-2 rpc-1 rpn-2 rrf-3 rtel-1 sart-3 scc-1 scc-3 sdha-2 sep-1 sftb-1 sin-3 sinh-1 smgl-2 snpc-1.2 spd-2 srgp-1 such-1 T16G12.6
tbc-2 tbcd-1 tbck-1 thoc-2 tim-1 toe-1 trr-1 uba-2 ufd-3 vps-16 wago-1 wee-1.3 wrn-1 xpc-1 xpf-1 Y57A10A.31 ythc-2 ZK973.1 zyg-9
